Gene list: histone-lysine N-methyltransferase activity (GO:0018024)
Species: Caenorhabditis elegans
Database: WormEnrichr library GO Molecular Function 2018
Set type: genes annotated to a Gene Ontology molecular function

Genes (19):
ash-2 D1053.2 dot-1.1 dot-1.2 dot-1.3 dot-1.4 dot-1.5 dpy-30 mes-4 mes-6 met-2 R05G6.5 set-16 set-2 set-26 set-27 set-30 swd-2.1 swd-2.2
